microRNA set: MLL1/2 complex (GO:0044665)
Species: Homo sapiens
Database: miEAA, GO Annotations indirect mature

microRNAs (224):
hsa-miR-183-5p, hsa-miR-548aj-3p, hsa-miR-3118, hsa-miR-330-3p, hsa-miR-1294, hsa-miR-31-5p, hsa-miR-125b-2-3p, hsa-miR-5010-5p, hsa-miR-7106-5p, hsa-miR-149-5p, hsa-miR-195-5p, hsa-miR-4698, hsa-miR-302a-5p, hsa-miR-1275, hsa-miR-153-3p, hsa-miR-519a-3p, hsa-miR-4662a-5p, hsa-miR-4647, hsa-miR-6832-3p, hsa-miR-6511a-3p, hsa-miR-5089-5p, hsa-miR-4437, hsa-miR-134-5p, hsa-miR-759, hsa-miR-15b-5p,
hsa-miR-376b-3p, hsa-miR-423-5p, hsa-miR-6766-5p, hsa-miR-623, hsa-miR-106b-5p, hsa-miR-4706, hsa-miR-3616-5p, hsa-miR-8085, hsa-miR-1253, hsa-miR-518a-5p, hsa-miR-6506-5p, hsa-miR-4480, hsa-miR-4284, hsa-miR-616-5p, hsa-miR-216b-5p, hsa-miR-24-3p, hsa-miR-17-5p, hsa-miR-6870-5p, hsa-miR-6825-5p, hsa-miR-106a-5p, hsa-miR-4524b-5p, hsa-miR-4488, hsa-miR-20b-5p, hsa-miR-486-3p, hsa-miR-3689d,
hsa-miR-1237-5p, hsa-miR-3613-3p, hsa-miR-541-3p, hsa-miR-6734-5p, hsa-miR-1296-5p, hsa-miR-513a-5p, hsa-miR-6756-5p, hsa-miR-606, hsa-miR-503-5p, hsa-miR-4753-3p, hsa-miR-548h-3p, hsa-miR-4665-5p, hsa-miR-607, hsa-miR-548j-3p, hsa-miR-6085, hsa-miR-519b-3p, hsa-miR-4755-5p, hsa-miR-6165, hsa-miR-371b-5p, hsa-miR-5692a, hsa-miR-513b-3p, hsa-miR-23a-3p, hsa-miR-6751-5p, hsa-miR-25-5p, hsa-miR-103b,
hsa-miR-573, hsa-miR-4674, hsa-miR-193b-3p, hsa-miR-6511b-3p, hsa-miR-16-5p, hsa-miR-548ae-3p, hsa-miR-548az-5p, hsa-miR-7704, hsa-miR-1224-3p, hsa-miR-6865-3p, hsa-miR-548z, hsa-miR-8068, hsa-miR-4440, hsa-miR-4525, hsa-miR-646, hsa-miR-6777-5p, hsa-miR-372-5p, hsa-miR-6889-5p, hsa-miR-4259, hsa-miR-128-3p, hsa-miR-619-5p, hsa-miR-1468-3p, hsa-miR-2276-3p, hsa-miR-222-3p, hsa-miR-3136-5p,
hsa-miR-4781-5p, hsa-miR-92b-5p, hsa-miR-4691-5p, hsa-miR-6807-5p, hsa-miR-6855-3p, hsa-miR-103a-3p, hsa-miR-548g-5p, hsa-miR-376a-3p, hsa-miR-18a-3p, hsa-miR-5681a, hsa-miR-548x-3p, hsa-miR-571, hsa-miR-1-3p, hsa-miR-4446-5p, hsa-miR-484, hsa-miR-877-3p, hsa-miR-3141, hsa-miR-519d-3p, hsa-miR-4311, hsa-miR-122-5p, hsa-miR-6739-5p, hsa-miR-4316, hsa-miR-5698, hsa-let-7b-5p, hsa-miR-4439,
hsa-miR-766-5p, hsa-miR-548ac, hsa-miR-5589-5p, hsa-miR-7157-5p, hsa-miR-5194, hsa-miR-4652-5p, hsa-miR-4723-5p, hsa-miR-6803-5p, hsa-miR-6804-5p, hsa-miR-5006-3p, hsa-miR-6846-5p, hsa-miR-4426, hsa-miR-6792-3p, hsa-miR-107, hsa-miR-6731-5p, hsa-miR-548ah-3p, hsa-miR-6727-3p, hsa-miR-8063, hsa-miR-6853-3p, hsa-miR-4310, hsa-miR-6820-5p, hsa-miR-92a-3p, hsa-miR-6789-5p, hsa-miR-761, hsa-miR-1206,
hsa-miR-548d-3p, hsa-miR-4688, hsa-miR-4513, hsa-miR-548bb-3p, hsa-miR-20a-5p, hsa-miR-30c-5p, hsa-miR-4756-3p, hsa-miR-211-5p, hsa-miR-548aq-3p, hsa-miR-3124-3p, hsa-miR-424-5p, hsa-miR-93-5p, hsa-miR-548aj-5p, hsa-miR-4524a-5p, hsa-miR-885-3p, hsa-miR-4795-5p, hsa-miR-6838-5p, hsa-miR-3154, hsa-miR-3184-5p, hsa-miR-6738-5p, hsa-miR-6851-5p, hsa-miR-589-3p, hsa-miR-3189-5p, hsa-miR-1228-5p, hsa-miR-15a-5p,
hsa-miR-3619-5p, hsa-miR-6813-5p, hsa-miR-4722-5p, hsa-miR-5699-5p, hsa-miR-371a-5p, hsa-miR-6857-3p, hsa-miR-615-3p, hsa-miR-29b-3p, hsa-miR-548t-5p, hsa-miR-4433b-3p, hsa-miR-4772-3p, hsa-miR-373-5p, hsa-miR-6782-3p, hsa-miR-548c-3p, hsa-miR-4722-3p, hsa-miR-27a-3p, hsa-miR-1914-3p, hsa-miR-654-5p, hsa-miR-497-5p, hsa-miR-526b-3p, hsa-miR-2054, hsa-miR-625-5p, hsa-miR-6848-5p, hsa-miR-548x-5p, hsa-miR-7515,
hsa-miR-92b-3p, hsa-miR-4758-3p, hsa-miR-580-3p, hsa-miR-6770-5p, hsa-miR-4749-5p, hsa-miR-7111-5p, hsa-miR-302f, hsa-miR-214-3p, hsa-miR-6752-3p, hsa-miR-4697-5p, hsa-miR-4731-5p, hsa-miR-7109-5p, hsa-miR-27b-3p, hsa-miR-570-3p, hsa-miR-204-5p, hsa-miR-130b-5p, hsa-miR-548aw, hsa-miR-527, hsa-miR-4662b, hsa-miR-548f-5p, hsa-miR-449b-3p, hsa-miR-519c-3p, hsa-miR-548am-3p, hsa-miR-6743-5p
